GO term: anterior head development
Species: Mus musculus
Database: Gene Ontology annotations
Description: The process whose specific outcome is the progression of the anterior part of the head over time, from its formation to the mature structure.
Identifier: GO:0097065
Parent terms: is a head development
Aspect: biological process
Evidence codes: IMP mutant phenotype

Genes annotated directly (6):
- Sox9 (SRY (sex determining region Y)-box 9): acts upstream of or within, IMP PMID:26234751
- Col2a1 (collagen, type II, alpha 1): acts upstream of or within, IMP PMID:26234751
- Bmp5 (bone morphogenetic protein 5): acts upstream of or within, IMP PMID:26234751
- Arsb (arylsulfatase B): acts upstream of or within, IMP PMID:26234751
- Pfas (phosphoribosylformylglycinamidine synthase (FGAR amidotransferase)): acts upstream of or within, IMP PMID:26234751
- Ddx10 (DEAD box helicase 10): acts upstream of or within, IMP PMID:26234751
